PPAP2B
Homo sapiens, Harmonizome dataset Pathway Commons Protein-Protein Interactions

phosphatidic acid phosphatase type 2B. The protein encoded by this gene is a member of the phosphatidic acid phosphatase (PAP) family. PAPs convert phosphatidic acid to diacylglycerol, and function in de novo synthesis of glycerolipids as well as in receptor-activated signal transduction mediated by phospholipase D. This protein is a membrane glycoprotein localized at the cell plasma membrane. It has been shown to actively hydrolyze extracellular lysophosphatidic acid and short-chain phosphatidic acid. The expression of this gene is found to be enhanced by epidermal growth factor in Hela cells. [provided by RefSeq, Mar 2010] (NCBI Entrez Gene Database, 8613)

Link: http://www.ncbi.nlm.nih.gov/gene/8613
Set type: interacting protein
Association: protein-protein associations from low-throughput or high-throughput protein-protein interaction data
Measurement: association by data aggregation

Genes (71):
ERCC5, PCDH9, KMT2B, ZNF443, IDI2, NCOR2, CACNA1A, APP, ARID1A, SENP7, E2F3, WDR35, SPEN, LPAR4, EIF2AK3, MAPK8IP3, ATF7, PARP12, HDAC4, CSMD1, BCL11A, YY1, SIN3A, PPARGC1A, BCL6,
ZMYND8, WNT16, ELF1, ITGAV, ITGA5, DROSHA, UBC, CTNND1, HNF1A, UTP6, TRAF3IP3, NKRF, EBF1, WNK4, MTMR6, LSM1, DDX6, KIF13B, HDAC5, HDAC9, SMO, KDM2A, PANX3, EPHB6, EHMT1,
TBL1XR1, EIF4ENIF1, LPAR2, OSBPL1A, SHC1, MED23, POU2F3, SPTLC2, DNAH9, SAE1, ITGB3, ITGB1, ARNT2, TNFRSF8, BCAR1, ARHGAP35, TRIB3, HELZ2, TAF1, OLA1, HSF4
